neurotransmitter binding
Homo sapiens, Harmonizome dataset GO Molecular Function Annotations 2015

Interacting selectively and non-covalently with a neurotransmitter, any chemical substance that is capable of transmitting (or inhibiting the transmission of) a nerve impulse from a neuron to another cell. (Gene Ontology, GO_0042165)

Link: http://amigo.geneontology.org/amigo/term/GO:0042165
Set type: molecular function

Genes (16):
NIPSNAP1, GRIN3B, GRIN1, IDE, ACHE, CHRNA2, CHRNB1, GRIN3A, CHRND, CHRNB2, SLC6A11, CHRNA1, CHRNB3, CHRNA3, CHRNA4, CHRM3
